Organism: Mus musculus
Source: miEAA, miRPathDB GO Biological process mature

microRNAs (6):
mmu-miR-151-3p, mmu-miR-615-5p, mmu-miR-378b, mmu-miR-463-3p, mmu-miR-378a-3p, mmu-miR-3074-1-3p

microRNA set: peptide secretion
